calcium-dependent protein serine/threonine phosphatase regulator activity
Sus scrofa, Gene Ontology annotations

Binds to and modulates of the activity of the enzyme calcium-dependent protein serine/threonine phosphatase.

Identifier: GO:0008597
Parent terms: is a protein phosphatase regulator activity
Aspect: molecular function
Evidence codes: IBA biological aspect of ancestor

Genes annotated directly (1):
- RCAN3 (RCAN family member 3): enables, IBA
